Organism: Mus musculus
Source: miEAA, miRWalk GO mature

microRNAs (8):
mmu-miR-106b-5p, mmu-miR-10a-5p, mmu-miR-17-5p, mmu-miR-21a-5p, mmu-miR-221-3p, mmu-miR-24-3p, mmu-miR-29b-3p, mmu-miR-541-5p

microRNA set: GO0048563 post embryonic organ morphogenesis
